Gene list: BL2748 (SNW1)
Species: Homo sapiens
Database: Harmonizome dataset NURSA Protein Complexes
Set type: protein complex
Association: protein-protein complex associations by identification of protein in complex recovered using IP-MS
Measurement: protein complex by immuno-precipitation followed by mass spectrometry

Genes (83):
- ACTG1 (actin gamma 1)
- ACTL6A (actin like 6A)
- ANXA1 (annexin A1)
- ANXA2 (annexin A2)
- AQR (aquarius intron-binding spliceosomal factor)
- ATXN1L (ataxin 1 like)
- CAD (carbamoyl-phosphate synthetase 2, aspartate transcarbamylase, and dihydroorotase)
- CCAR1 (cell division cycle and apoptosis regulator 1)
- CDC5L (cell division cycle 5 like)
- CDC73 (cell division cycle 73)
- CDSN (corneodesmosin)
- DDX21 (DExD-box helicase 21)
- DDX5 (DEAD-box helicase 5)
- DKC1 (dyskerin pseudouridine synthase 1)
- DNTTIP1 (deoxynucleotidyltransferase terminal interacting protein 1)
- DSG1 (desmoglein 1)
- DSP (desmoplakin)
- EEF1A1 (eukaryotic translation elongation factor 1 alpha 1)
- EHD4 (EH domain containing 4)
- FLNA (filamin A)
- FLNB (filamin B)
- FN1 (fibronectin 1)
- GTF3C5 (general transcription factor IIIC subunit 5)
- H2AC25 (H2A clustered histone 25)
- H2BC21 (H2B clustered histone 21)
- HDAC1 (histone deacetylase 1)
- HDAC2 (histone deacetylase 2)
- HNRNPA1 (heterogeneous nuclear ribonucleoprotein A1)
- HNRNPF (heterogeneous nuclear ribonucleoprotein F)
- HNRNPM (heterogeneous nuclear ribonucleoprotein M)
- HNRNPU (heterogeneous nuclear ribonucleoprotein U)
- HSPA1B (heat shock protein family A (Hsp70) member 1B)
- HSPA1L (heat shock protein family A (Hsp70) member 1 like)
- HSPA5 (heat shock protein family A (Hsp70) member 5)
- HSPA8 (heat shock protein family A (Hsp70) member 8)
- HSPB1 (heat shock protein family B (small) member 1)
- KIF23 (kinesin family member 23)
- LMNA (lamin A/C)
- MATR3 (matrin 3)
- MIDEAS (mitotic deacetylase associated SANT domain protein)
- NAT10 (N-acetyltransferase 10)
- NFRKB (nuclear factor related to kappaB binding protein)
- NHP2 (NHP2 ribonucleoprotein)
- NOLC1 (nucleolar and coiled-body phosphoprotein 1)
- NOP10 (NOP10 ribonucleoprotein)
- NOP58 (NOP58 ribonucleoprotein)
- NUMA1 (nuclear mitotic apparatus protein 1)
- PBRM1 (polybromo 1)
- POLR1A (RNA polymerase I subunit A)
- POLR1B (RNA polymerase I subunit B)
- PPIL1 (peptidylprolyl isomerase like 1)
- PPP1R10 (protein phosphatase 1 regulatory subunit 10)
- PRRC2C (proline rich coiled-coil 2C)
- RACGAP1 (Rac GTPase activating protein 1)
- RBM39 (RNA binding motif protein 39)
- RFC2 (replication factor C subunit 2)
- RIF1 (replication timing regulatory factor 1)
- RPS27A (ribosomal protein S27a)
- RUVBL2 (RuvB like AAA ATPase 2)
- SAAL1 (serum amyloid A like 1)
- SF1 (splicing factor 1)
- SF3A1 (splicing factor 3a subunit 1)
- SF3B3 (splicing factor 3b subunit 3)
- SNRNP200 (small nuclear ribonucleoprotein U5 subunit 200)
- SNRPE (small nuclear ribonucleoprotein polypeptide E)
- SNRPG (small nuclear ribonucleoprotein polypeptide G)
- SNW1 (SNW domain containing 1)
- SPDL1 (spindle apparatus coiled-coil protein 1)
- SPTAN1 (spectrin alpha, non-erythrocytic 1)
- SPTBN1 (spectrin beta, non-erythrocytic 1)
- TAF10 (TATA-box binding protein associated factor 10)
- TAF4 (TATA-box binding protein associated factor 4)
- TAF4B (TATA-box binding protein associated factor 4b)
- TAF6 (TATA-box binding protein associated factor 6)
- TCOF1 (treacle ribosome biogenesis factor 1)
- TFAP4 (transcription factor AP-4)
- TOP1 (DNA topoisomerase I)
- TOP2A (DNA topoisomerase II alpha)
- TUBA1C (tubulin alpha 1c)
- TUBB (tubulin beta class I)
- UBA52 (ubiquitin A-52 residue ribosomal protein fusion product 1)
- XAB2 (XPA binding protein 2)
- ZFR (zinc finger RNA binding protein)
